# Idiopathic Generalized Epilepsy 13

Organism: Homo sapiens
Source: Rat Genome Database disease ontology annotations
Evidence codes: IAGP association of genotype and phenotype

An idiopathic generalized epilepsy that has material basis in heterozygous mutation in the GABRA1 on chromosome 5q34.

Genes annotated directly (1):
- GABRA1 (gamma-aminobutyric acid type A receptor subunit alpha1): IAGP from ClinVar; IAGP from OMIM; IAGP from ClinVar PMID:16199547; 12 more

Identifier: DOID:9009305
Synonyms: EIG13
Parent terms: is a childhood absence epilepsy; is a juvenile myoclonic epilepsy; is a Idiopathic Generalized Epilepsy
